Organism: Homo sapiens
Source: GenCC gene-disease validity submissions

Genes (1):
- FREM1 (FRAS1 related extracellular matrix 1): moderate (autosomal recessive, Ambry Genetics); definitive (autosomal recessive, Ambry Genetics); strong (autosomal recessive, Labcorp Genetics (formerly Invitae)) PMID:16880404 PMID:21507892; supportive (autosomal recessive, Orphanet) PMID:20301721; 2 more

Disease: oculotrichoanal syndrome
Identifier: MONDO:0009560
